769P
Homo sapiens, Harmonizome dataset CCLE Cell Line Gene Expression Profiles

Set type: cell line
Association: gene-cell line associations by differential expression of gene across cell lines
Measurement: gene expression by microarray

High expression (195):
SPART-AS1, PXDNL, RGS22, IGFN1, JPT2, RNF121, TRUB1, PDGFB, ATRNL1, CMTM1, MIOX, TTC29, LINC00488, OTUB2, CTNNA1, CLDN2, SLC17A1, QRFPR, C6orf58, GCM1, KCNJ13, ISM1, DPYSL3, GGTLC1, PARD3,
FOXC2, FERD3L, PDLIM7, SLC17A3, ATP8B5P, PTPN14, PPP2R2C, SDCCAG8, DISP1, EFHB, PGAM5, PAPPA2, ADGRF2P, SRGAP1, OR5J2, SFT2D2, TERB2, TINAG, SPATA4, VASP, SLC4A4, DZANK1, SLC60A2, CCDC198, MYOM3,
CNDP2, KIRREL1, RUFY1, FARP1, RGS20, SDHC, ADAP2, PSKH2, ACMSD, AFF1, GLRX3, ABR, SLC3A1, GLYATL1, CARD10, MPC2, TSPAN18, ABRA, EPHA7, ANKRD52, UXS1, IL32, JAK1, JADE1, RAB29,
ITM2B, CARMIL1, RTCB, HNF1B, FGFR4, TK2, PISD, TSPAN12, ASAP2, NCS1, PKIB, ABCC4, HGD, WWC1, CACYBP, FMNL3, TIMD4, DYNC2LI1, SLC35A4, SLC26A7, PML, PPP2CB, PAX8, MAP3K21, MYH16,
GPRIN1, LOC284950, NDST1, LOC171391, AGPAT3, COX20, SQOR, NEURL3, AP1S3, ENTREP2, TNFSF10, FMNL2, MGAT4B, ARSL, TNFRSF10B, ENTPD7, PDE10A, NBN, SUFU, AGPAT4, AHSP, FAM110B, ORC4, BHMT2, VPS25,
KAAG1, REG3G, GAS8-AS1, DNM2, CIB1, DNAAF4, LPP, RAD54B, FAS, NPY5R, HARS1, MCTP1, UBE2D2, ACLY, RBM27, DCAF6, VSTM4, DEFB125, ABTB3, SH3GL1, KIF1C, IL15, AMN, MRPL22, CFLAR,
CYP4V2, VAV3, TAF13, PLEKHA1, PPP2R3A, WWTR1, MRPS10, FNDC3A, EDA2R, LOC100505650, EGOT, OCIAD2, AGPAT4-IT1, CMTM3, ARL4C, TMEM163, CD2AP, HOGA1, SLC6A13, ESD, DIP2C-AS1, OR2M4, RRAD, LHX1, RIPK2,
RAB35, PMEPA1, C4orf17, UGT1A6, SMARCAL1, TLR8, ECI2, LOC338963, SPDL1, WDFY3, LIMS1, NEFL, CLEC4E, ATP5MC3, PSMB2, CSF2, OSGIN2, ABCC9, SRRD, DRC8

Low expression (152):
DPF2, VHL, PRSS27, FAM234B, SNX30, CLCN6, HIF1A, ATG2B, SCPEP1, USP20, CD34, TMED10, GLT8D1, ZNF337, IGHV1-46, PPP1R3E, HIPK1, UBE4A, RCOR1, PCDHA5, IFI30, TXNDC16, GSTP1, NISCH, HDAC10,
SIDT2, SSU72, TMEM135, ZNF510, CTH, FBXO42, DCXR, FRAT1, GML, C2CD2L, SPATA7, NCKIPSD, SPATA9, H1-0, FANCM, LDB2, HYOU1, C11orf40, NIPAL3, ACSF2, ABHD14A, KIAA2013, MTMR4, KCTD6, PRR19,
WDTC1, PPP2R5C, PAK6-AS1, VPS13D, LINC02145, RAB2B, ZNF211, VMA22, RAB8B, EAF1, LOC157273, ANGEL1, PIGH, TRAPPC6B, CD101, CASP9, RPA2, TRIM17, SAV1, LRRC17, NT5DC4, CLEC2D, SLC25A38, IFI27L2, ATG14,
ALDH6A1, EMC1, C1QTNF9, CDX4, GCAT, CCDC126, SRP54, ZNF839, SLC24A4, ZNF436, LINC01599, PRDX2, STMN1, LOC100130100, SIPA1L1, CAMLG, CEP85, RCN2, TFAP2E, FBXO41, COLQ, LRRC47, KCNA5, FBXO34, IKZF4,
ADCK1, HDAC5, RDH11, SEPTIN7P2, MGC27382, ABHD6, LRFN3, VAT1L, GORASP1, TOX4, PIPOX, MYD88, LOC554206, PRPF39, ERG28, CENATAC, DNAH8, KRT1, ZBTB48, B3GNT1, ENTREP3, GPCPD1, RGL4, HINFP, PXMP4,
DGKA, STAT2, CEP164, S1PR2, SIGLECL1, PAMR1, CDCA7L, TMEM198B, FOS, MAD2L2, ITGA11, MIB2, PCMTD2, EED, BEND5, VCPKMT, ZNF426, KAZALD1, IFT140, HP1BP3, RHCE, DPYS, PRCP, DFFB, CIMIP4,
RAF1, MAGI2
